Organism: Homo sapiens
Source: Harmonizome dataset COMPARTMENTS Curated Protein Localization Evidence Scores
Set type: cellular component
Association: protein-cellular component associations by integrating evidence from manual literature curation
Measurement: association by literature curation

Genes (7):
EIF3D EIF3H EIF3I EIF3M EIF3A EIF3B EIF3F

Set: eukaryotic translation initiation factor 3 complex, eif3m
An eukaryotic translation initiation factor 3 complex that contains the PCI-domain protein eIF3m. (Gene Ontology, GO_0071541)
